Organism: Homo sapiens
Source: CellMarker 2.0
Tissue: Pancreas
Condition: Pancreatic Ductal Adenocarcinoma

Marker genes (1):
- ALDH‐1: experiment (PMID 31465125)

Cell type: Stem cell, Pancreas, Pancreatic Ductal Adenocarcinoma
Cell Ontology: CL:0000034
Papers: The differential distributions of ASPM isoforms and their roles in Wnt signaling, cell cycle progression, and pancreatic cancer prognosis. The Journal of pathology 2019 (PMID 31465125)
